Phenotype: abnormal autonomic nervous system morphology
Species: Mus musculus
Database: Mouse Genome Informatics, Mammalian Phenotype annotations of single-gene genotypes
Description: any structural anomaly of the function of the sensory and motor neurons that run between the central nervous system (especially the hypothalamus and medulla oblongata) and various internal organs (heart, lungs, endocrine and exocrine glands), responsible for controlling involuntary bodily functions
Identifier: MP:0002751
Parent terms: is a abnormal nervous system morphology
Child terms with annotated genes: abnormal sympathetic system morphology (60); abnormal parasympathetic system morphology (12); abnormal enteric nervous system morphology (31)

Genes whose perturbation gives this phenotype (3):
- Neurog2 (neurogenin 2): Neurog2<tm1Fgu>/Neurog2<tm1Fgu> PMID:20133851
- Phox2a (paired-like homeobox 2a): Phox2a<tm1.1Sgu>/Phox2a<tm1.1Sgu> PMID:10882479; Phox2a<tm1Jbr>/Phox2a<tm1Jbr> PMID:9115735
- Phox2b (paired-like homeobox 2b): Phox2b<tm1Jbr>/Phox2b<tm1Jbr> PMID:10360575

Further genes annotated to more specific terms (85):
Actn4, Adcy9, Alk, Artn, Ascl1, Atp11a, B9d2, Bax, Bcl2, Bcl2l11, Bdnf, Brd2, Casp2, Cdnf, Cfap53, Chtop, Coro1c, Cpeb2, Creb1, Dbx1, Dll3, Dusp1, Ece1, Edn3, Ednrb,
Egln3, Egr3, Elp1, Erbb2, Erbb3, Ffar3, Gdnf, Gfra1, Gfra2, Gfra3, H13, Hecw2, Hlx, Hrk, Igsf3, Ihh, Kdm6b, Kif26a, Kifbp, Kit, Lmna, Ltap1, Maged1, Morc2a, Myo9a,
Nf1, Ngf, Npat, Npy1r, Nrg1, Nrtn, Nsun2, Ntf3, Ntrk1, Nup35, Otx2, Pds5a, Pds5b, Plxna4, Polb, Psap, Psph, Rala, Ret, Rpgrip1l, Sall4, Sema3a, Setd5, Sh3pxd2a, Shh,
Slc20a2, Slc6a4, Smg9, Sox10, Sox11, Spry2, Ssr2, Tlx2, Unk, Zic2
